microRNA set: SESTD1
Species: Homo sapiens
Database: miEAA, NPInter mature

microRNAs (30):
hsa-miR-106a-3p, hsa-miR-1248, hsa-miR-129-1-3p, hsa-miR-129-2-3p, hsa-miR-130a-3p, hsa-miR-130b-3p, hsa-miR-148a-3p, hsa-miR-148b-3p, hsa-miR-152-3p, hsa-miR-17-3p, hsa-miR-21-3p, hsa-miR-29a-3p, hsa-miR-29b-2-5p, hsa-miR-29c-3p, hsa-miR-301a-3p, hsa-miR-301b-3p, hsa-miR-320a-3p, hsa-miR-320b, hsa-miR-320c, hsa-miR-320d, hsa-miR-330-3p, hsa-miR-361-3p, hsa-miR-3666, hsa-miR-4295, hsa-miR-4429,
hsa-miR-454-3p, hsa-miR-590-3p, hsa-miR-6835-3p, hsa-miR-767-3p, hsa-miR-890
